Gene list: 16355723-table2b
Species: Homo sapiens
Database: Harmonizome dataset GeneSigDB Published Gene Signatures
Study: PMID:16355723
Link: http://genesigdb.org/genesigdb/signaturedetail.jsp?signatureId=16355723-table2b
Set type: PubMedID
Association: gene-PubMedID associations by PubMedID of publication reporting gene signature
Measurement: association by data aggregation

Genes (21):
FOXF2, SWAP70, CD55, GPRC5B, DNM1, DPT, CNTN1, MATN2, PSG3, ECM1, GREM1, AEBP1, PPARGC1A, COL4A2, CTSC, FABP3, CNTN3, MAFB, BCL11B, DKK3, LPXN
